Gene list: HCT-8
Species: Homo sapiens
Database: Harmonizome dataset Klijn et al., Nat. Biotechnol., 2015 Cell Line Gene Expression Profiles
Set type: cell line
Association: gene-cell line associations by differential expression of gene across cell lines
Measurement: gene expression by RNA-seq

High expression (651):
SUPT4H1 CHURC1 EGR1 RHOA SKA3 SLC71A2 HSDL2 SNORD89 MLLT3 ENOPH1 MRPL42 PIBF1 NFIA GCC2 USP38 SLC16A1 MRPL1 TSPOAP1-AS1 C2orf69 ZNF57 KYAT3 USP25 NUDT15 LINC01140 NUP50
SUMO1 SOCS2 MZT1 CCAR1 MIPEP FOS HNRNPK MICU2 TOR1AIP2 SRBD1 PA2G4P4 LIN7C CDC25C IFT88 WBP4 FOSB PLCD1 POLR1D IFT25 PAICS ZMYND15 CIMIP2A IER2 ADD3 AMD1
NUFIP1 RPL22L1 ACVR2A MPHOSPH8 POMP MTIF3 GAMT RCBTB1 SYNCRIP SLBP LZTFL1 TNNC1 ZNF761 METAP1 SNORA31 SET ESD PPP2R2A TXNRD3 TCF7L2 NAPG ORC4 SERPINB1 SEPTIN10 STOX1
MLF1 TIMM22 ZNRF3 CUL4A ATRIP MT-ATP6 HOXB3 ZSCAN12P1 LIMS1 VPS26A UBE2N NUP50-DT ZDHHC20 ECHS1 TENT4B LNX2 OLA1 MED4 HMGB1 SH3D19 USP47 CYB5B SLC30A9 SLC39A10 MT-TE
FOCAD CNOT7 N4BP2L2 DHDH APEH ARFIP1 FAM111B CKAP2 LARP7 LSM3 MRPS31 FABP3 ADPRHL1 ZNF165 UBE2D3 SEMA3G KPNA3 HOXB7 GSTZ1 SLC25A3 C22orf15 CDC23 SMPDL3B EIF5B MT-TR
HLCS KLF5 RORA TAF12 VPS29 RPL15 TSN TWSG1 HOXB9 GTF3A CAPN7 LOC284023 USP6NL ZNF169 TRMT11 AGGF1 ABHD6 HSD17B4 PSMB1 CDC42 FASTKD2 DENND4C CUL3 AXIN2 MBIP
DIS3 GPBP1 MT-ND6 CPSF3 ZFP36 PERP ABHD13 THAP6 SUCLA2 SUPT20H TCTN3 SATB2 MT-TW ZNF721 NUDT12 PRDX3 CHAMP1 SMU1 AFAP1-AS1 CNOT10 SAP18 MLH1 PIK3C2A MT-TH HPF1
PDS5B NR4A1 METTL5 LRRC42 THNSL1 RPL24 TPT1 XRCC5 TAF7 FAM76A APOBEC3B PAQR5 FAT1 MRPL57 PAFAH1B2 MT-CO1 C1QTNF9B TEX30 CCNC PELI1 ALG5 IFNGR1 TBC1D4 COMMD3-BMI1 COMMD3
METTL14 PPP1CC EPB41L5 APOBEC3A TTK DARS1 PTGES3 SACM1L DNAJA2 LRRC1 SUGT1 VMA21 ID2 BCKDHB ITGAX BTF3 GPR180 RPAIN CENPU PI4K2B NAA16 LRRC75A HMGCL CEBPZ ABCD3
FAR1 BMI1 CPT2 CTDSPL KREMEN1 PNPO TCFL5 BORA STX3 GGNBP2 NDFIP2 EFCAB14 GRSF1 ZYG11B ZP3 LYRM2 PAPSS1 TXNL1 GOLM2 GSTM3 PPP4R2 TMEM52 E2F8 SEPTIN4 ZFP90
ANAPC16 VWA8 EXOSC9 CDNF MCCC2 PCLAF SIRT4 TMEM106B EAPP SBSPON PPIG RNF6 ATP6AP1L RNF43 ASF1B RPL36A-HNRNPH2 NDUFAF1 KHDRBS1 LOC100506248 USO1 APRT CHAF1B GLCE KCNQ1 COG6
SNRNP48 GLS2 ZNF600 ZNF558 SSB H2AZ1 ALOXE3 GSKIP EGR2 PDSS2 HELLS NFAT5 PCOTH CEP83 RWDD2B VPS35L MED11 PTCD3 IPO5 DCLRE1A TMEM41B COX20 COMMD6 MSH3 PLLP
MYO5C CCT7 KDELR3 YTHDF2 MT-TG AKAP3 GLO1 ADAMTSL5 TRMT10A YY1 HNRNPF TMEM50A HMBS NUP58 HNRNPH2 HES1 TRA2A MMADHC CD81 PRIMPOL ZNF480 EIF3I OXSM MIS12 USP37
RHCE NUSAP1 NAGA ZNF613 CALM1 GATC CDC16 KIFBP DNAJC1 CCT4 BCLAF1 TFDP1 BCAS2 SIRAL1 COPG2 TRUB1 MMACHC EIF2A CCDC122 SEPTIN2 BRCA2 C9orf152 ERCC5 EP300 IL17RB
MRPL40 APOC1 GSTO2 C6orf62 NEK4 METAP2 ZNF596 BRD7 LRRCC1 HNRNPA3 TUBB4B ZMYND12 RPE CCDC51 GATB GALNT6 HNRNPC RHOB GDF9 HOOK1 KIF20B TST IPO7 XPNPEP3 PAPOLA
ZNF638 CDCA2 COMMD8 MAGT1 TRAPPC4 CLYBL APOBEC3F ABRAXAS1 LYPLAL1 CBR4 ZNF678 RPS6KA1 FAM8A1 TSC22D1 MT-ND5 SHMT1 FBXO3 SLC66A3 ING1 RPL7A SSRP1 NEK2 NUP37 PLPP1 SRP54
RTF1 TMA7 MTND2P28 RAB11A ALDH1B1 NCBP1 TPP2 STIM2 RFC5 DDX39B EEF1A2 ACY1 MRPS22 CDKL3 ATG4C ZNF33A RPL17-C18orf32 SLC25A15 RHOT1 ACSM3 WASHC4 RNF167 DDX1 NUDT7 EHHADH-AS1
SRSF3 NPRL2 WASHC3 CD164 RPRD1A ZNF140 MRPL16 H2AZ2 YWHAE SLU7 NMD3 LGALS3 PNRC2 RTN3 ZC3H15 ATP6V1G2-DDX39B CYP4V2 ABHD14A-ACY1 PSIP1 ZNF680 FKBP3 ZNF770 PRKACA RRM2 MSH2
NAA35 RAB10 CENPS RMI2 RBM26 NOX1 LGALSL HPSE CLCN3 TRAPPC3 CCNG1 TSLIG3B ZNF180 BTBD8 PDIA3 PPP1CB DALRD3 XPO1 NFXL1 SCML1 RNASEH2B TGDS SMARCA5 VPS54 TMEM69
GDI2 PHLPP1 BCLAF3 SNX2 SPA17 LRTM3 ATXN10 PRR5-ARHGAP8 YBX2 ABCE1 SPATA7 VPS36 VTN ABCC4 ZNF239 MRPL45 PEX7 FLVCR2 ATL2 GOPC MED31 BMP4 FAM47E RAD50 CENPH
PSMD5 NKD1 MTRF1 MTFMT NPM1 CCDC73 PSMA4 POLR2G MLXIPL SLC2A4 RBM25 PSMG2 EIF3D MIER1 WDR89 RAB20 KBTBD6 IDE RFC1 CTBP2 DNAJC28 MIR1244-1 PRR5 EPOP LACC1
MIR1244-2 EXOSC8 ATP6V1C2 DDX5 MRPL44 FPGT ABHD10 CMC1 TMEM33 SMIM8 PIGV CYSTM1 ZNF799 TMEM150C ERG28 GLRX3 CDIPTOSP NAE1 UFM1 UFSP2 S100A14 MRPS27 NACA SLC12A2 DUSP2
COG3 ZNF664 MATR3 MT-CO2 RMI1 ARG2 UBXN8 C11orf65 STK24 RPL29 MRPS18C UBAC2-AS1 CRYZ ACOT13 LTA4H SGO2 TIMM23 LGALS4 SNORD118 GNL2 CRABP2 RARS2 TMBIM6 CDK8 SPRYD7
LOC100506860 RAD54B NMU TIPIN DDX46 C3orf62 H19 CYB5R2 CCDC25 ATP1B3 SSX2IP ATP5PB GMPR2 GNL3 AP3B1 ALG1L1P CEP76 NUP54 ARL5A AIF1L RRM1 GLB1L2 HAUS3 DUSP16 CXADR
CPAP FIG4 PBK TM7SF2 RAB1A THOC7 PRCP AK3 NAA15 CNIH1 ACRBP BIVM-ERCC5 ZNF197 MSLN JUN THYN1 SRR PRDX1 PTK7 FAR2 VAMP3 CDS1 ZNG1E PCNP ERLIN2
LTB TEF GJC2 MIP GLT8D1 OAT NARS1 ACADSB AKR1A1 SLC7A7 CENPQ NKPD1 RB1 ALDOC LOC100506679 USP12 SMAP1 ARL1 N4BP2L2-IT2 UGP2 PTGR2 TRIP11 SLC2A1 EIF4EBP2 CHP1
USP10

Low expression (809):
SLC25A53, MIR3620, ANO6, ASH1L-AS1, HEATR5B, UCKL1-AS1, TRIM17, SNORA5A, AAR2, CIMAP1B, TEPSIN, CRCP, LOC284837, ATE1OSP, IKBKG, SEC31A, ZAN, MON1B, RBMS1, CERS1, RTL8A, LOC100130172, ZNF764, MLXIP, MSH6,
PAK4, LOC652276, ABHD16B, DRD4, RCC1L, MIR658, EOLA2, LOC285074, RAPGEF1, DHX38, HYCC1, LEMD2, SOS2, H1-10-AS1, LOC100132356, UCKL1, RBM12B-AS1, TNK2-AS1, TIMM29, PRH1-PRR4, ZNF274, RTL8C, ZNF780B, DNAH17, SLC24A5,
GON4L, GRAMD1A, ARFRP1, MAP2K7, SRGAP2B, NEURL2, POTEI, STAG3L3, PMS2P3, IKZF2, EFCAB5, EXO5, DLG4, MIR186, EFNA5, C1orf122, TOGARAM1, SNORD1C, HP11026, ZNF548, NOMO2, POTEJ, LOC100506596, MIR637, GPN2,
GNAI1, TZMP1, NDUFC2, ZBED1, NCDN, AP5Z1, ZNF302, GPATCH2L, LOC100506639, C1orf54, PAN3-AS1, SSBP2, ELOVL5, MIR4690, MROH8, IRS1, MFSD11, SLC7A5P2, GMEB2, PHEX, MIR1306, NUDT3, FNBP1, WFIKKN1, EEF1G,
TRIM46, H2AC7, ZNF529, TCP11L1, FBXL4, TCEA2, PHOSPHO2, JRK, SNORA5B, LINC01530, PDPR, ADHFE1, TSPAN3, SNX12, SKIL, IL4I1, CHMP6, KRABD3, LINC01134, LOC145837, ZNRF2P1, ADGRF3, IGHMBP2, ZNF546, ALG10B,
ZGPAT, USP24, ASB14, MIR4442, SIK2, DIPK2A, ATP13A3, MAP1S, REXO4, MAP7D3, ZNF222, C20orf204, TXNRD2, GGN, MIR3610, SLC25A45, MIR1204, WASHC2A, HARS2, CCNT1, PDZK1, SCN1B, MAU2, DTX3, GTF2I,
C15orf40, H3-5, ZNF841, COL4A4, C16orf86, TMEM151A, ZNF550, PHLDB3, MGAT5, ZNF304, TIPARP-AS1, MEIS2, UBR5, LOC100505942, SUMO3, CNPPD1, WFDC3, ABHD17A, CAPN11, GTF2A1, PARP8, TOP6BL, NOL6, PRMT2, LOC642441,
ZNF496, TYMP, CEP170, ETV3L, SAP25, BRAF, TSC2, H2AJ, ZNF578, ZMAT2, KCNN3, SH2D5, EIF3C, CIDECP1, PGS1, SGCE, GPAA1, DCTN1-AS1, DOHH, NBPF15, SART1, RBM12B, SSNA1, UBE2S, RPS15AP10,
CTU1, ARFGAP1, AMPD1, POTEF, STXBP5-AS1, AJM1, ZNF614, CLIC2, ADORA2A-AS1, ZNF772, FERMT2, DHX34, POLR3C, LOC100129917, CLCN7, ZSWIM9, LRCH3, CEND1, MAFG, PDGFC, NCOA2, AMOTL1, H4C8, CRAMP1, CKMT2,
TMEM185A, VPS13A-AS1, LRRC69, ERMP1, USP30-AS1, HSPA6, MTRNR2L8, MEPCE, KDM5A, ZNF559-ZNF177, ZNF559, TXNL4B, DHRS4, HIPK2, MIR4469, USP36, TRAPPC5, NUDCD3, KIF4B, UBXN7, TMEM79, ARHGEF25, RAB11B-AS1, RHOBTB1, ZBTB11-AS1,
DHX16, TMED8, SFT2D2, MIR4258, MUL1, MIR1281, NME9, VPS13B, NAIF1, ZFP91-CNTF, MCOLN1, RAD54L2, GATA3, LOC100128105, FER1L5, MGAT5B, APPL1, TMEM170B, PTPRN, DNLZ, MRI1, SSH2, MED22, ETV3, DEMA1,
DPY19L2P2, SPNS1, SMG5, LOC220729, ZACN, TEN1, ZNF787, TNFRSF6B, OGFOD2, SCAND1, LSM11, TBX6, FAM184A, TIGD5, ZNF771, RASA2, RCE1, PARVB, FAM3A, MIR922, ZNF827, RASAL2-AS1, MCRIP1, LOC728024, NR3C1,
TMPPE, RDH12, SCARNA2, ZNF526, ZNF865, ACTA1, UPF1, LOC100506551, LOC100287944, SYCE1L, ZBTB37, TMEM59L, RBM42, ABL2, ZNF773, SF1, ZNRD2-DT, C11orf68, ROMO1, POMK, SATB1, LOC100130157, EXOC7, ANKRD52, GEMIN2P2,
SETD1B, AGO2, LOC642361, TMEM160, ELL, RECQL5, MSH4, RTEL1-TNFRSF6B, GPR75, TGFBRAP1, TRMT61A, ZNF628, EOLA1, CACTIN, CORIN, LINC00662, NHLRC4, ADORA2A, MIR4749, SMARCA5-AS1, MSTO2P, TUBB4A, CHRNB2, GTF3C4, SLC5A4,
ZNF350, LOC100288069, ABHD8, KHDC1, HECW2, ZNF668, CIAO3, ARID1B, POTEKP, DHX37, DDI2, SMG1P1, EDC4, ZDBF2, ASAP1, RTEL1, DMWD, RNF216P1, CCDC106, KIAA1614, NME6, PRSS12, ZNF75A, ERN1, SP2,
GLDC, RC3H2, FITM2, CPLANE2, LOC100288162, ATP11B, ZNF329, RHBDD3, CDIP1, MAP1LC3B2, RPL32P3, MIR647, HCFC1, PSMC1, NSUN5, ALKBH6, APC2, LOC100294362, PANK3, NR2F1, DYRK1B, SH3BP5L, LINC01311, MZT2A, FGD1,
POLR1HASP, RYR1, FEM1B, LOC100131132, NECTIN3, IRAK1, ARTN, TFPT, FKBP1A-SDCBP2, OSBPL6, WDR81, VPS37C, GUSBP1, DLEU2L, KIF26B, SNX32, MIR635, TAB1, H2AC15, FAAP100, SPATA2, BICD2, TTLL11, MYO1G, RPTOR,
ZNF175, TLR9, ZNF436-AS1, TECPR1, TBX10, RGP1, LINC00115, DHX35, MIR937, ELMOD3, USP42, NHLH1, POLR1A, CNN1, ST7-AS2, PRR12, MTLN, SBNO2, SLC39A13, CCDC142, MIR877, SLC38A12, MUS81, ZNF419, SNX4,
TMPO-AS1, EIF1AD, ABCC10, DOT1L, C1orf35, GNG7, NUP210L, HOXA5, ADPGK-AS1, CACTIN-AS1, PRPF31, KLC2, AP1M1, C4A, SEL1L, CYP51A1-AS1, NFATC2, ZC3H3, ST7, ABCC2, SRF, CDK14, TICAM2, FBXL14, C1orf220,
FBXO43, GUSBP4, TUBGCP2, MN1, ZNF579, LINC00235, PLAGL2, HGS, ZNF335, PI4KB, MIR4687, DGKH, EXOSC6, TRMT2B, NAGPA-AS1, MSN, ZNF142, SLC35H1, ZNF282, TEN1-CDK3, ZNF732, BOLA2, NBPF11, ZNF525, CPEB2,
FAM20A, RADX, ZNF746, SLC30A6, GBF1, TTLL4, NIN, HERC1, PELO, LOC100506235, ZNF598, ST7-OT4, KDM5B, GGA3, AFAP1L1, LOC100506321, TUBG2, SNORA50A, NUDT22, TAF1L, TEX22, C1orf159, PAIP1, SMA4, DIDO1,
TRIM56, PIGT, GTPBP6, RFNG, TRPS1, POM121C, SRCAP, LOC100287049, CASKIN1, DDR2, LOC399900, LOC344967, PORCN, MATK, LOC646719, AARS1, ASXL2, INCENP, FURIN, RASSF2, ACOT8, SPEG, RAB43, INO80B, RAB30,
PABIR3, DPYD, EPN1, HSF1, DPP9-AS1, LOC100129216, LOC145783, LRRC24, CHD9, RNASEH1, L3HYPDH, H2BC4, MTG1, NDUFC2-KCTD14, ARID3A, DDRGK1, ANKS3, LOC730183, H3C4, PHKB, LTC4S, SNORA5C, SPATA25, CCM2, MIR4639,
ZNF646, DLK2, PRDM10-DT, ADAT3, GABPB2, POFUT4, RXRB, ZBTB45, RAB31, CTSO, MIR4741, NPLOC4, ST20-AS1, PLEKHM2, RASA1, NOP9, AKAP13, TSR3, IKBKB, MIR4745, ZNF576, YIF1A, TRIO, BSX, ANTXR1,
FAHD2A, TRAF7, AOX1, ITGA1, MTCL2, C4B_2, TSSK6, C8orf44, SPRN, AP5B1, NOMO1, MIR636, MAP1LC3A, LNPEP, AKR1B1, C19orf47, PCLO, PCNX3, CBS, ZNF407, SMARCA1, ST6GAL1, MRTFA, LOC100286925, JMJD4,
SNORA56, ZNF710, FBXL18, SHARPIN, SNORD55, FLJ45513, ST7-AS1, C1QTNF12, GMPPB, FLT3LG, AP5S1, FKBP1B, MAP3K10, CAPN3, SPINDOC, MYH11, ATXN7L3, FBRS, POLE, SLC5A2, ST20, COL12A1, FRMD8, IFRD1, KDM5C,
FOXK1, SCUBE3, CBLB, DNAJC4, ZNF696, TRPC4AP, LINC01347, ZNF707, UBL4A, DDA1, CCDC137, TMEM240, LOC646214, LOC100506282, KCNH4, SPC24, ARL10, INPP5E, MIR2277, RGS19, PRR7-AS1, NICOL1, LINC01521, SMPD5, CHPF2,
BORCS8-MEF2B, ADRM1, PMS2P4, TRAF2, ZNF155, TTC28, PCDHB9, LIX1L, TBC1D10C, NUP205, ZNF512B, PSEN2, NEU3, BICRA, KDM6B, DMXL2, ZC3H4, IFI35, UBALD1, WDR35, SLIT2, PBX3, ZNF506, BOP1, EDARADD,
ANKRD9, MIR4657, MRM1, UQCC3, PEG10, FOXP1, SAP30L-AS1, TMUB1, ZNF420, ATL3, RNF24, TTBK2, LOC100133039, TMEM222, WIPF1, LENG1, RALY, STRA13, GFOD1, TIGD7, TIMM23B, LOC100505620, GLI4, SCARF2, PVT1,
ZFTA, TMEM140, ARL16, TMED4, MOCS3, CCDC102B, H1-10, SYT2, SIX4, EXOC1, PIAS4, RIOX1, VEGFB, TMED7-TICAM2, NCBP2AS2, QKI, NCOA5, OAZ3, NRF1, LOC100506844, LINC01089, TSSC4, DENND1A, ASB1, UBE2G1,
SAMD10, TMEM86B, SARS2, DVL3, CYBC1, CHST15, TPGS1, ZNF623, LOC100335030, LTO1, PDE4D, PMS2P5, BORCS8, ASXL1, SORD, BRD9, ZNF500, RUMY4, POM121, ESPL1, C19orf44, LOC730081, MIR3916, MRPL53, ZNF444,
SNRPN, FLRT1, HSD17B14, KLF7, LOC100508782, RBM14-RBM4, LZTR1, MIR4722, SNURF, KLHL11, DTX2P1-UPK3BP1-PMS2P11, BNIP3, BABAM2-AS1, ARMCX3-AS1, ATAD3A, CEP350, REL, MIR671, ZFP41, ATAD3B, OBSL1, STAG3L2, SLC25A6, USP20, PPP1R12C,
ZBTB12, GPATCH3, ARPC5L, BANP, DNMT3A, PIK3CA, CD2BP2, CCDC157, NSMAF
